Gene set: negative regulation of cytokine-mediated signaling pathway
Species: Homo sapiens
Database: Harmonizome dataset GO Biological Process Annotations
Description: Any process that stops, prevents, or reduces the frequency, rate or extent of the cytokine mediated signaling pathway. (Gene Ontology, GO_0001960)
Link: http://amigo.geneontology.org/amigo/term/GO:0001960
Set type: biological process
Association: gene-biological process associations from curated gene annotations
Measurement: association by literature curation

Genes (32):
- ADAR (adenosine deaminase RNA specific)
- ADIPOQ (adiponectin, C1Q and collagen domain containing)
- APOA1 (apolipoprotein A1)
- CACTIN (cactin, spliceosome C complex subunit)
- CAV1 (caveolin 1)
- CCL5 (C-C motif chemokine ligand 5)
- ECM1 (extracellular matrix protein 1)
- F2RL1 (F2R like trypsin receptor 1)
- GAS6 (growth arrest specific 6)
- GSTP1 (glutathione S-transferase pi 1)
- IL1RN (interleukin 1 receptor antagonist)
- IL36RN (interleukin 36 receptor antagonist)
- IRAK3 (interleukin 1 receptor associated kinase 3)
- MUL1 (mitochondrial E3 ubiquitin protein ligase 1)
- NLRC5 (NLR family CARD domain containing 5)
- NR1H2 (nuclear receptor subfamily 1 group H member 2)
- NR1H3 (nuclear receptor subfamily 1 group H member 3)
- PADI2 (peptidyl arginine deiminase 2)
- PALM3 (paralemmin 3)
- PELI3 (pellino E3 ubiquitin protein ligase family member 3)
- PPARG (peroxisome proliferator activated receptor gamma)
- PTPN2 (protein tyrosine phosphatase non-receptor type 2)
- PTPRC (protein tyrosine phosphatase receptor type C)
- PXDN (peroxidasin)
- RABGEF1 (RAB guanine nucleotide exchange factor 1)
- RFFL (ring finger and FYVE like domain containing E3 ubiquitin protein ligase)
- ROBO1 (roundabout guidance receptor 1)
- SIGIRR (single Ig and TIR domain containing)
- SLIT2 (slit guidance ligand 2)
- SLIT3 (slit guidance ligand 3)
- TRAIP (TRAF interacting protein)
- ZNF675 (zinc finger protein 675)
